Organism: Saccharomyces cerevisiae S288C
Source: Gene Ontology annotations
Aspect: biological process
Evidence codes: IDA direct assay; IGI genetic interaction; IMP mutant phenotype

Genes annotated directly (7):
- PEA2 (Pea2p): involved in, IMP PMID:19633059
- SPA2 (Spa2p): involved in, IMP PMID:19633059
- SSK1 (mitogen-activated protein kinase kinase kinase SSK1): involved in, IMP PMID:19633059
- HAA1 (Haa1p): involved in, IMP PMID:16980434; IMP PMID:28068993
- WAR1 (War1p): involved in, IDA PMID:12588995; IMP PMID:12588995
- YCR102C (uncharacterized protein): involved in, IDA PMID:31374572
- MSN2 (stress-responsive transcriptional activator MSN2): involved in, IGI with MSN4 PMID:11179418; IGI with MSN4 PMID:15922872; IMP PMID:15922872; IMP PMID:16980434; 1 more

Further genes annotated to more specific terms (1):
MSN4

GO term: cellular response to acidic pH
Any process that results in a change in state or activity of a cell (in terms of movement, secretion, enzyme production, gene expression, etc.) as a result of a pH stimulus with pH < 7. pH is a measure of the acidity or basicity of an aqueous solution.
Identifier: GO:0071468
Parent terms: is a response to acidic pH; is a cellular response to pH
Child terms with annotated genes: cellular stress response to acidic pH (1)
